# ZNF554 human tf ARCHS4 coexpression

Organism: Homo sapiens
Source: Enrichr library ARCHS4 TFs Coexp
Set type: genes whose expression correlates most with the named gene across public RNA-seq samples
Resource: http://amp.pharm.mssm.edu/archs4

Genes (299):
ABCC9 AC005154.7 AC010886.2 AC073065.3 AC111200.2 ACBD7 ADAMTS4 AFMID AGO3 AL354828.2 ALG14 ANKLE2 ANKRD30BP2 ANKRD62 AP000354.2 AP1M1 AP4S1 APOOL ARMC10 ATF6B ATP1A4 BCAS4 BCL2L14 BNIP3P37 BTBD9
C10orf143 C15orf40 C2CD3 C2orf81 C2orf92 C4orf36 C5AR2 CA5A CACNA1A CCDC122 CCDC27 CCNB3P1 CDHR4 CEACAM22P CENPK CFAP97D1 CHRNA7 CHST12 CHST6 CICP27 CINP CLCN2 CLN3 CMB9-22P13.1 CMC2
CNKSR3 CNOT7 CTB-134H23.3 CTD-2245F17.3 CTD-2521M24.4 CTD-2542C24.2 CYB5R5 CYSLTR1 DAND5 DHODH DISP2 DLEU1 DRAXIN EBPL EFCAB11 F2RL3 FAM110D FAM153CP FAM177A1 FAM221A FAM9B FAR2P3 FBXL18 FBXL20 FBXO43
FCAR FITM2 FOXL2NB FRMPD1 FTO FUT2 GABPB2 GEMIN6 GNB5 GOSR1 GTF2IRD2 GUSBP5 HCAR1 HERC2P5 HERC2P8 HFE HINFP HMGB1P39 HMGB1P8 HNRNPA1P54 HOOK3 HSPA4L HYPK IDO2 IGHVII-30-43
INMT INSC IREB2 IZUMO2 KAT7 KB-1980E6.2 KCNG4 KCNH6 KCNK6 KCTD19 KIR3DX1 KLHL33 KPNA5 KRTAP9-6 LCTL LINC02210 LIPC LRRC57 LRTOMT LSM8 LYPD5 LYRM4 MAPKAPK5 MCF2L2 MED15P9
METTL21A METTL2B MGAT4C MGC2752 MORN3 MPLKIP MPV17L MRPS17P1 MSH5 MSX1 MTND2P12 NCALD NDUFV3 NEK5 NFS1 NKAP NMNAT1 NPFFR1 OAZ3 OGFOD1P1 OLA1P2 OPA3 OPHN1 OR7D2 OR7E125P
OR7E94P ORAI2 ORC4 ORC6 P2RX4 P2RX5-TAX1BP3 PCDHB13 PCDHGA6 PDCD6IPP2 PDE12 PDE4C PEX26 PGBD4 PKD1L2 PLEKHD1 PMPCAP1 PRKAB1 PRR23C PSPN RAD51D RAET1E RASGRP3 RASSF9 RBM22P2 RILPL1
RNF212 RNFT2 RP1-34L19.1 RP11-1016B18.1 RP11-10G12.2 RP11-1348G14.1 RP11-153I24.5 RP11-19N8.2 RP11-22C11.1 RP11-270M14.1 RP11-2I17.1 RP11-307A17.2 RP11-331G2.6 RP11-339B9.1 RP11-44D5.1 RP11-484L7.2 RP11-507M3.1 RP11-566K19.12 RP11-570L14.1 RP11-586D19.1 RP11-648O15.1 RP11-883G10.1 RP5-1000K24.2 RPL21P122 RPL21P6
RPP14 RPS6KA5 RPSAP36 SAG SBF2 SCAND2P SCIMP SENP7 SH2D3A SHE SLC14A2 SLC25A16 SLC28A2 SLC35E3 SLC36A2 SLC50A1 SLC60A2 SLC9A4 SMAD2 SMIM31 SPACA6 SPC25 SPINK9 SPIRE2 SPRYD4
SULT1C2 TBC1D8B TCEANC2 TCF23 TECTB TLCD2 TMC7 TMEM116 TMEM120B TMEM145 TMEM192 TMEM213 TMEM266 TPTE2P3 TRIM41 TRIM72 TRIM73 TSLIG3C TSPAN10 USHBP1 USP8 WDPCP WDR12 WDR83 WNT9B
XIAP XKR9 XPNPEP3 XXBAC-BCX105G6.12 YIPF4 YWHAQP5 ZBTB20 ZBTB25 ZBTB8A ZBTB8B ZDHHC24 ZKSCAN3 ZNF169 ZNF225 ZNF26 ZNF268 ZNF273 ZNF283 ZNF320 ZNF329 ZNF383 ZNF396 ZNF397 ZNF431 ZNF445
ZNF506 ZNF556 ZNF562 ZNF605 ZNF639 ZNF665 ZNF674 ZNF70 ZNF713 ZNF716 ZNF726 ZNF766 ZNF774 ZNF788P ZNF791 ZNF793 ZNF8 ZNF829 ZNF844 ZNF850 ZNF891 ZNF90P3 ZNF99 ZSWIM1
